Organism: Homo sapiens
Source: Harmonizome dataset GO Molecular Function Annotations 2023
Set type: molecular function
Association: gene-molecular function associations from curated gene annotations
Measurement: association by literature curation

Genes (461):
ABI2, ACSL3, ACTA2, ACTB, ACTBL2, ACTL9, ACVRL1, ADAM10, ADCY6, ADD2, ADIPOR1, ADRA2A, AGAP2, ANK2, ANKRA2, AP1B1, AP2A1, AP2A2, APC, ARHGAP33, ARHGEF7, ATF2, ATF4, ATF5, ATG13,
ATP1A4, AURKA, AURKB, AXIN1, AXIN2, BAD, BAG5, BARD1, BCAR1, BCAR3, BCL2L1, BCL2L14, BECN1, BICD1, BLNK, BORA, BTG1, CAB39, CACUL1, CADPS, CALM1, CALM2, CALM3, CAMK2N1, CAMK2N2,
CARD16, CASP1, CASP9, CAV1, CAV2, CCNA2, CCNB1, CCND1, CCND2, CCND3, CCNK, CD160, CD226, CD24, CD3E, CD4, CDC25A, CDC25B, CDC25C, CDC37, CDC42, CDC6, CDK5R1, CDK5R2, CDK5RAP1,
CDK5RAP2, CDK5RAP3, CDKN1A, CDKN1B, CDKN2A, CDKN2B, CDKN2C, CDKN2D, CEACAM1, CEBPA, CEP152, CEP192, CEP43, CEP68, CHEK2, CHIA, CHP1, CIMAP3, CIT, CKS1B, CKS2, CLTC, CNKSR2, CNOT9, CNTLN,
CPAP, CRK, CSPG4, CTBP2, CTNNB1, CYLD, DAB2IP, DAXX, DBF4B, DCTN1, DCTN2, DCX, DGKD, DGKQ, DLG2, DLG3, DLG4, DNAJA3, DNAJC3, DNM1, DOK7, DUSP3, DVL1, EEF1A1, EEF1A2,
EEF2, EGFR, EIF4ENIF1, ELAVL1, EMP2, EPHA1, ERCC6L2, ERRFI1, ESR1, EXOC2, FAF1, FAS, FBXO5, FBXO7, FBXW5, FCRL3, FERMT2, FGR, FIRRM, FLNA, FOXM1, FOXO3, FRMD5, FZD5, GADD45A,
GARS1, GATA6, GCSAM, GDF3, GHR, GNAT1, GOLGA2, GPRC5B, GRB2, GRB7, GSK3B, GSKIP, GSN, GYS1, HCLS1, HDAC9, HIF1A, HNRNPA0, HSF1, HSP90AB1, HSP90B2P, HSPB1, HTT, IBTK, IFNAR2,
IKBKB, IL15RA, IL31RA, ILK, INKA1, INKA2, IQGAP1, IRAK1, IRAK3, IRAK4, IRF5, IRGM, ITGB2, JAK2, JTB, KAT2B, KCNA5, KIF11, KIF13B, KIF14, KIF20A, KIZ, LAPTM4B, LATS1, LAX1,
LCK, LIME1, LIMS1, LLGL1, LRBA, LRRC14, LYST, MACROH2A1, MAML1, MAP2K3, MAP2K6, MAP2K7, MAP3K1, MAP3K12, MAP3K13, MAP3K2, MAPK4, MAPK8IP2, MAPKAP1, MAPRE1, MAPRE3, MAPT, MAVS, MIDN, MOB1B,
MSN, MVP, MYCN, MYH6, MYOM1, MYOM2, NBEA, NBEAL1, NBEAL2, NEFH, NEK6, NEK9, NOD2, NPM1, NR3C1, NR4A3, NSF, ORC3, OXSR1, PAK2, PARK7, PARN, PARP1, PARP16, PARP6,
PARP8, PAX6, PDCD10, PDE8A, PDGFRB, PEBP1, PER1, PFKFB2, PFKL, PFKM, PGAM1, PIH1D1, PIK3IP1, PIP5K1A, PKD1, PLCG1, PLCG2, PLG, PLK1, POLA1, POLR2A, POTEE, POTEF, POTEI, POTEJ,
POTEKP, PPP1CB, PPP1CC, PPP1R12A, PPP1R15A, PPP2R5A, PRAM1, PRC1, PRDX3, PRKAB1, PRKAB2, PRKACA, PRKAG1, PRKAG2, PRKAG3, PRKCD, PRKN, PRKRIP1, PTK2, PTN, PTPN1, PTPN11, PTPN2, PTPN22, PTPN23,
PTPN5, PTPN6, PTPRC, PTPRJ, PTPRK, PTPRR, QARS1, RAB11FIP2, RAC1, RAC3, RACGAP1, RAD23A, RAD9A, RB1, RB1CC1, RBBP6, RCC2, RELA, RELB, RFFL, RFPL1, RFPL2, RFPL3, RFPL4A, RFPL4AL1,
RGCC, RHOG, RICTOR, RNF138, RPS19, RPS3, RPS6, RPS7, RPTOR, SACK1A, SACK1B, SACK1C, SACK1D, SACK1E, SACK1F, SACK1G, SACK1H, SASH1, SCN5A, SFN, SGO1, SH2D1A, SIK1, SIKE1, SIT1,
SKAP1, SKI, SLC12A2, SLC12A4, SLC12A7, SMAD3, SMCR8, SNAI1, SNAP91, SOCS1, SP100, SPDYA, SPDYC, SPDYE1, SPDYE11, SPDYE14, SPDYE15, SPDYE16, SPDYE17, SPDYE2, SPDYE21, SPDYE2B, SPDYE3, SPDYE5, SPDYE6,
SPDYE7P, SPDYE8, SPDYE9, SPG11, SPRED1, SPRED2, SPRED3, SPRY2, SQSTM1, SRCIN1, STAT3, STING1, STK11IP, STRADA, STUB1, STX1A, STX1B, SUFU, SV2A, SYN1, TAX1BP1, TBC1D14, TBL2, TCF7L2, TCL1A,
TCL1B, TELO2, TEX14, TFRC, THY1, TIAM1, TICAM1, TICAM2, TNIP2, TNNI3, TNS2, TOLLIP, TOM1L1, TOM1L2, TP73, TPCN2, TPRKB, TPX2, TRADD, TRAF2, TRIB3, TRIM21, TRIM22, TRIM34, TRIM38,
TRIM49, TRIM5, TRIM58, TRIM6, TRIM68, TRIP4, TRIP6, TRPV4, TSKS, TTC28, TTN, TUBA4A, UBE2V1, UBQLN1, UFL1, UNC5C, USF1, USP37, UTRN, UXT, VDAC1, VRK1, VRK2, WARS1, WAS,
WDCP, WDR45, WNK1, WWC1, WWC2, WWC3, YWHAZ, ZBTB4, ZC3HC1, ZFP36, ZFYVE26

Gene list: kinase binding
Interacting selectively and non-covalently with a kinase, any enzyme that catalyzes the transfer of a phosphate group. (Gene Ontology, GO_0019900)
Link: http://amigo.geneontology.org/amigo/term/GO:0019900
